Organism: Homo sapiens
Source: Gene Ontology annotations
Aspect: biological process
Evidence codes: IEA electronic annotation

Genes annotated directly: involved in, IEA (4):
- CASP2 (caspase 2)
- CASP3 (caspase 3)
- MMP19 (matrix metallopeptidase 19)
- NOTCH1 (notch receptor 1)

Further genes annotated to more specific terms (3):
- SLIT3 (slit guidance ligand 3)
- SLIT2 (slit guidance ligand 2)
- ROBO2 (roundabout guidance receptor 2)

GO term: luteolysis
The lysis or structural demise of the corpus luteum. During normal luteolysis, two closely related events occur. First, there is loss of the capacity to synthesize and secrete progesterone (functional luteolysis) followed by loss of the cells that comprise the corpus luteum (structural luteolysis). Preventing luteolysis is crucial to maintain pregnancy.
Identifier: GO:0001554
Parent terms: is a ovulation cycle process; part of female gonad development
Child terms with annotated genes: apoptotic process involved in luteolysis (3)
